# STAD syndrome

Organism: Xenopus laevis
Source: Alliance of Genome Resources disease annotations
Evidence codes: IEA electronic annotation

A syndrome characterized by a skeletal dysplasia consisting of advanced bone maturation, short and dysplastic bones, and disproportionate body measurements; facial dysmorphisms and dental anomalies; and neurodevelopmental delays ranging in severity from isolated fine motor delays to impaired intellectual development that has material basis in heterozygous mutation in the PTBP1 gene on chromosome 19p13.

Associated genes (2):
- ptbp1.L (polypyrimidine tract binding protein 1 L homeolog): implicated via orthology, IEA based on PTBP1 (Hsa)
- ptbp1.S (polypyrimidine tract binding protein 1 S homeolog): implicated via orthology, IEA based on PTBP1 (Hsa)

Identifier: DOID:0070699
Synonyms: Masson-Paccaud-Vitobello syndrome; skeletal dysplasia, tooth anomalies, and developmental delay syndrome; STADS
Parent terms: is a autosomal dominant disease; is a bone development disease; is a syndrome; is a Neurodevelopmental Disorders; is a Tooth Abnormalities
